Gene list: PMC2312359__F4
Species: Homo sapiens
Database: Harmonizome dataset PFOCR Pathway Figure Associations 2024
Description: Composite list of expressed genes and enriched transcription factors implicates specific regulatory networks (Pathway Figure Optical Character Recognition, )
Study: PMC2312359
Link: https://pfocr.wikipathways.org/figures/PMC2312359__F4.html
Set type: pathway
Association: protein-pathway associations extracted from figures in published literature
Measurement: association by literature curation

Genes (65):
- KLF9 (KLF transcription factor 9)
- NFYC (nuclear transcription factor Y subunit gamma)
- HMGCS2 (3-hydroxy-3-methylglutaryl-CoA synthase 2)
- E2F6 (E2F transcription factor 6)
- LUM (lumican)
- RORC (RAR related orphan receptor C)
- KLF16 (KLF transcription factor 16)
- SP1 (Sp1 transcription factor)
- HIF1A (hypoxia inducible factor 1 subunit alpha)
- TCF3 (transcription factor 3)
- RXRB (retinoid X receptor beta)
- HEY2 (hes related family bHLH transcription factor with YRPW motif 2)
- ASCL2 (achaete-scute family bHLH transcription factor 2)
- ATF2 (activating transcription factor 2)
- MEIS2 (Meis homeobox 2)
- TFDP2 (transcription factor Dp-2)
- MAFG (MAF bZIP transcription factor G)
- SOX18 (SRY-box transcription factor 18)
- MAX (MYC associated transcriptional regulator X)
- CREM (cAMP responsive element modulator)
- RXRG (retinoid X receptor gamma)
- NFIL3 (nuclear factor, interleukin 3 regulated)
- CREBBP (CREB binding lysine acetyltransferase)
- RFX1 (regulatory factor X1)
- MAF (MAF bZIP transcription factor)
- EGR2 (early growth response 2)
- FOSL2 (FOS like 2, AP-1 transcription factor subunit)
- CLOCK (clock circadian regulator)
- JDP2 (Jun dimerization protein 2)
- NFKB2 (nuclear factor kappa B subunit 2)
- E2F4 (E2F transcription factor 4)
- MEF2D (myocyte enhancer factor 2D)
- FOS (Fos proto-oncogene, AP-1 transcription factor subunit)
- ATF1 (activating transcription factor 1)
- ARNT (aryl hydrocarbon receptor nuclear translocator)
- E2F3 (E2F transcription factor 3)
- VDR (vitamin D receptor)
- EGR3 (early growth response 3)
- SRF (serum response factor)
- TF (transferrin)
- MYC (MYC proto-oncogene, bHLH transcription factor)
- E2F1 (E2F transcription factor 1)
- NPAS2 (neuronal PAS domain protein 2)
- NFE2 (nuclear factor, erythroid 2)
- RXRA (retinoid X receptor alpha)
- ESR1 (estrogen receptor 1)
- THRB (thyroid hormone receptor beta)
- NUCLEOLIN (nucleolin multifunctional protein)
- EGR1 (early growth response 1)
- JUND (JunD proto-oncogene, AP-1 transcription factor subunit)
- PBX2 (PBX homeobox 2)
- MSC (musculin)
- GRB7 (growth factor receptor bound protein 7)
- ERBB2 (erb-b2 receptor tyrosine kinase 2)
- MXI1 (MAX interactor 1, dimerization protein)
- MYCN (MYCN proto-oncogene, bHLH transcription factor)
- REST (RE1 silencing transcription factor)
- BATF (basic leucine zipper ATF-like transcription factor)
- E2F2 (E2F transcription factor 2)
- NR4A2 (nuclear receptor subfamily 4 group A member 2)
- ESR2 (estrogen receptor 2)
- SP3 (Sp3 transcription factor)
- JUN (Jun proto-oncogene, AP-1 transcription factor subunit)
- HES1 (hes family bHLH transcription factor 1)
- NFYA (nuclear transcription factor Y subunit alpha)
